type I protein secretion system complex
Pseudomonas aeruginosa PAO1, Gene Ontology annotations

A complex of three secretory proteins that carry out secretion in the type I secretion system: an inner membrane transport ATPase (termed ABC protein for ATP-binding cassette), which provides the energy for protein secretion; an outer membrane protein, which is exported via the sec pathway; and a membrane fusion protein, which is anchored in the inner membrane and spans the periplasmic space.

Identifier: GO:0030256
Parent terms: is a protein-containing complex
Aspect: cellular component
Evidence codes: IEA electronic annotation

Genes annotated directly (2):
- aprD (alkaline protease secretion ATP-binding protein AprD): part of, IEA
- hasD (transporter HasD): part of, IEA
